Organism: Pseudomonas aeruginosa PAO1
Source: Gene Ontology annotations
Aspect: biological process
Evidence codes: IMP mutant phenotype

Genes annotated directly (1):
- PA0327 (hypothetical protein): involved in, IMP PMID:33674436

GO term: response to iron(II) ion
Any process that results in a change in state or activity of a cell or an organism (in terms of movement, secretion, enzyme production, gene expression, etc.) as a result of an iron(II) ion stimulus.
Identifier: GO:0010040
Synonyms: response to iron(II)
Parent terms: is a response to iron ion
